Organism: Mus musculus
Source: miEAA, miRBase Seed family mature

microRNAs (3):
- mmu-miR-3473a
- mmu-miR-882
- mmu-miR-185-5p

microRNA set: GGAGAGA
